Compounds and their targets, Probes & Drugs
Organism: Homo sapiens

ZARAGOZIC ACID B: FDFT1 (inhibitor; biochemical pActivity 9.7)
compound 28 [PMID: 7473541]: FDFT1 (inhibitor; biochemical pActivity 9.7)
L-735021: FDFT1 (inhibitor; biochemical pActivity 9.85)
PMID7966163C3f: FDFT1 (inhibitor; biochemical pActivity 9.89)
PD178560: FDPS (biochemical pActivity 5.51)
ISOTIC: FDPS (biochemical pActivity 5.72)
BPH-1358: FDPS (biochemical pActivity 5.75)
PD013400: FDPS (biochemical pActivity 6.04)
PD178552: FDPS (biochemical pActivity 6.05)
METHYL CARNOSATE: FDPS (biochemical pActivity 6.33); GGPS1 (biochemical pActivity 4.82)
PD178559: FDPS (biochemical pActivity 6.41)
Homorisedronate: FDPS (biochemical pActivity 6.44)
PD006735: FDPS (biochemical pActivity 7.13); DXR (biochemical pActivity 5.16); FDFT1 (biochemical pActivity 6.62)
compound 13k [PMID: 22390415]: FDPS (biochemical pActivity 7.55)
PD178558: FDPS (biochemical pActivity 7.55)
PD178557: FDPS (biochemical pActivity 8.04)
CGP 47072: FDPS (biochemical pActivity 8.89)
Isopentyl Pyrophosphate: FDPS (inhibitor)
geranylgeranyl diphosphate: FDPS (inhibitor); FNTA (inhibitor); FNTB (inhibitor)
PMID18295483C2: FDPS (inhibitor; biochemical pActivity 5.1); UPPS (biochemical pActivity 6.52)
NE10790: FDPS (inhibitor; biochemical pActivity 5.61)
PD006363: FDPS (inhibitor; biochemical pActivity 6.18); GGPS1 (biochemical pActivity 4.96)
NERIDRONIC ACID: FDPS (inhibitor; biochemical pActivity 6.37)
PMID17963374C31: FDPS (inhibitor; biochemical pActivity 6.5)
cimadronate: FDPS (inhibitor; biochemical pActivity 7.2)
NE10575: FDPS (inhibitor; biochemical pActivity 7.23)
NE58027: FDPS (inhibitor; biochemical pActivity 7.36)
NE21650: FDPS (inhibitor; biochemical pActivity 7.43); PPASE1 (biochemical pActivity 5.68); IDI1 (inhibitor; biochemical pActivity 4.2)
PIRIDRONIC ACID: FDPS (inhibitor; biochemical pActivity 7.46)
NE58043: FDPS (inhibitor; biochemical pActivity 7.48)
NE58062: FDPS (inhibitor; biochemical pActivity 7.54)
NE11808: FDPS (inhibitor; biochemical pActivity 7.62)
NE58018: FDPS (inhibitor; biochemical pActivity 7.64)
PMID17975902C5e: FDPS (inhibitor; biochemical pActivity 7.79)
NE97220: FDPS (inhibitor; biochemical pActivity 8.07); FPPS (biochemical pActivity 7.96); HK (biochemical pActivity 4.34)
CP724714: FECH (biochemical pActivity 4.64)
EKB-569: FECH (biochemical pActivity 5.0)
Arry-380 analog: FECH (biochemical pActivity 5.19)
OSI-027: FECH (biochemical pActivity 5.35)
NVP-AEW541: FECH (biochemical pActivity 5.36); IGF1R (inhibitor; biochemical pActivity 9.4; cellular pActivity 7.07)
